# MP_DILATED_LARGE_INTESTINE

Organism: Mus musculus
Source: MSigDB 2026.2.Mm, Mammalian Phenotype Ontology

the luminal space of part or all of the large intestines is increased in volume or area

Members (25):
Ppia Ednrb Srpk3 Aebp2 Gdnf Nup35 Tmem248 Dact1 Gnai2 Sox10 Edn3 Slc9a3 Kif26a Tlx2 Ihh Lmna Mlxipl Kit Anp32b Clmp Ret Gucy1b1 Sall4 Slc5a1 Araf

Exact source: MP:0014785
